positive regulation of dense core granule biogenesis
Homo sapiens, Gene Ontology annotations

Any process that activates or increases the frequency, rate or extent of dense core granule biogenesis.

Identifier: GO:2000707
Parent terms: is a positive regulation of cellular component biogenesis; is a regulation of dense core granule biogenesis
Regulates: positively regulates dense core granule biogenesis
Aspect: biological process
Evidence codes: IEA electronic annotation; ISS sequence or structural similarity

Genes annotated directly (2):
- CHGA (chromogranin A): involved in, ISS; IEA
- PRKCA (protein kinase C alpha): involved in, ISS
